GO term: negative regulation of protein localization to chromosome, telomeric region
Species: Bos taurus
Database: Gene Ontology annotations
Description: Any process that stops, prevents or reduces the frequency, rate or extent of protein localization to chromosome, telomeric region.
Identifier: GO:1904815
Synonyms: down regulation of protein localisation to chromosome, telomeric region; down regulation of protein localization to chromosome, telomeric region; down regulation of protein localization to telomere; down-regulation of protein localisation to chromosome, telomeric region; down-regulation of protein localization to chromosome, telomeric region; down-regulation of protein localization to telomere
Parent terms: is a negative regulation of protein localization; is a regulation of protein localization to chromosome, telomeric region
Regulates: negatively regulates protein localization to chromosome, telomeric region
Aspect: biological process
Evidence codes: IEA electronic annotation

Genes annotated directly (1):
- MACROH2A1 (macroH2A.1 histone): involved in, IEA
